Relations of Homo sapiens CD2AP in MSigDB transcription factor motif sets, through Pathway Commons

CD2AP has its expression controlled by ATF1; ATF2; ATF3; CREB1; E4F1; ETS2; FOXF2; JUN; MAFG; MYOD1; NFE2L1; PITX2; SP1; SREBF1; STAT6; TCF3; ZEB1.